alcohol-forming long-chain fatty acyl-CoA reductase (NADP+) activity
Caenorhabditis elegans, Gene Ontology annotations

Catalysis of the reaction: a long-chain fatty acyl-CoA + 2 H+ + 2 NADPH = a long-chain primary fatty alcohol + CoA + 2 NADP+. A long-chain fatty acid has an aliphatic tail containing 13 to 22 carbons.

Identifier: GO:0102965
Parent terms: is a oxidoreductase activity, acting on the aldehyde or oxo group of donors, NAD or NADP as acceptor
Aspect: molecular function
Evidence codes: IEA electronic annotation

Genes annotated directly (1):
- fard-1 (Fatty acyl-CoA reductase): enables, IEA
